KLHL8
Homo sapiens, Enrichr library BioPlex 2017

Set type: proteins that physically interact with the named protein or belong to its complex
Resource: http://bioplex.hms.harvard.edu/

Genes (13):
- SERPINF1 (serpin family F member 1)
- CCT3 (chaperonin containing TCP1 subunit 3)
- CCT7 (chaperonin containing TCP1 subunit 7)
- CCDC120 (coiled-coil domain containing 120)
- LGALS7 (galectin 7)
- GEMIN8 (gem nuclear organelle associated protein 8)
- RACGAP1 (Rac GTPase activating protein 1)
- TAF15 (TATA-box binding protein associated factor 15)
- SIGLEC5 (sialic acid binding Ig like lectin 5)
- CUL3 (cullin 3)
- SNRNP70 (small nuclear ribonucleoprotein U1 subunit 70)
- UBA5 (ubiquitin like modifier activating enzyme 5)
- SNRPF (small nuclear ribonucleoprotein polypeptide F)
